Organism: Mus musculus
Source: miEAA, miRWalk GO mature

microRNAs (2):
- mmu-miR-7b-5p
- mmu-miR-15a-5p

microRNA set: GO0030914 staga complex
